positive regulation of pro-B cell differentiation
Mus musculus, Gene Ontology annotations

Any process that activates or increases the frequency, rate or extent of pro-B cell differentiation.

Identifier: GO:2000975
Synonyms: positive regulation of pro-B lymphocyte differentiation
Parent terms: is a positive regulation of lymphoid progenitor cell differentiation; is a regulation of pro-B cell differentiation
Regulates: positively regulates pro-B cell differentiation
Aspect: biological process
Evidence codes: IMP mutant phenotype

Genes annotated directly (1):
- Nudt21 (nudix hydrolase 21): involved in, IMP PMID:29249356
